# intercellular transport

Organism: Mus musculus
Source: Gene Ontology annotations
Aspect: biological process
Evidence codes: IEA electronic annotation; IMP mutant phenotype

The movement of substances between cells.

Genes annotated directly (1):
- Slco2b1 (solute carrier organic anion transporter family, member 2b1): acts upstream of or within, IMP PMID:34205780

Genes annotated directly: involved in, IEA (9):
- Ankrd27 (ankyrin repeat domain 27)
- Ap3d1 (adaptor-related protein complex 3, delta 1 subunit)
- Hspa9 (heat shock protein family A (Hsp70) member 9)
- Kif16b (kinesin family member 16B)
- Nup160 (nucleoporin 160)
- Slc30a2 (solute carrier family 30 (zinc transporter), member 2)
- Slc30a6 (solute carrier family 30 (zinc transporter), member 6)
- Vti1a (vesicle transport through interaction with t-SNAREs 1A)
- Xpot (exportin, tRNA (nuclear export receptor for tRNAs))

Further genes annotated to more specific terms (10):
Gja8, Peg10, Gja3, Map3k8, Gjb2, Arc, Ephb2, Mip, Gjb6, Gjb4

Identifier: GO:0010496
Parent terms: is a transport
Child terms with annotated genes: vesicle-mediated intercellular transport (3); gap junction-mediated intercellular transport (7)
